sperm glycocalyx
Mus musculus, Gene Ontology annotations

The carbohydrate rich layer at the outermost periphery of a sperm cell.

Identifier: GO:0120238
Parent terms: is a glycocalyx
Aspect: cellular component
Evidence codes: IEA electronic annotation; ISO sequence orthology

Genes annotated directly (1):
- Ccin (calicin): located in, IEA; ISO

Genes annotated directly: located in, ISO (19):
Acadm, Afg3l2, Ak9, Akt1, Csnk2b, Cyb5r3, Cylc1, Cylc2, Dctn3, Eml4, Grk4, Ndrg1, Ndufs4, Psma6, Psmd10, Ptpn23, Spag6, Spag6l, Ssbp1
